# linoleate 13S-lipoxygenase activity (GO:0016165)

Organism: Mus musculus
Source: miEAA, GO Annotations indirect mature

microRNAs (9):
- mmu-miR-129-1-3p
- mmu-miR-129-2-3p
- mmu-miR-181b-1-3p
- mmu-miR-1896
- mmu-miR-3059-5p
- mmu-miR-3064-5p
- mmu-miR-3071-5p
- mmu-miR-3085-3p
- mmu-miR-3473c
